# hindbrain mantle layer

Organism: Mus musculus
Source: Alliance of Genome Resources curated wild-type expression
Aspect: anatomical structure

Genes expressed here (38):
- Onecut1 (one cut domain, family member 1): (TS17, RNA in situ) PMID:9441665
- Ebf3 (early B cell factor 3): (TS19, RNA in situ) PMID:9389446
- Cdh8 (cadherin 8): (TS20, RNA in situ) PMID:9022055
- Rgmb (repulsive guidance molecule family member B): (TS22, RNA in situ) PMID:15053976
- Lbx1 (ladybird homeobox 1): (TS19, RNA in situ) PMID:8645601; (TS20, RNA in situ) PMID:8645601
- Crabp1 (cellular retinoic acid binding protein I): (TS17, immunohistochemistry) PMID:8090764; (TS17, immunohistochemistry) PMID:1351399
- Barhl1 (BarH like homeobox 1): (TS18, immunohistochemistry) PMID:28453519
- Ebf2 (early B cell factor 2): (TS19, RNA in situ) PMID:9389446
- Tubb3 (tubulin, beta 3 class III): (TS20, immunohistochemistry) PMID:9875844
- Htr2c (5-hydroxytryptamine (serotonin) receptor 2C): (TS23, immunohistochemistry) PMID:10978843
- Barx2 (BarH-like homeobox 2): (TS20, RNA in situ) PMID:9122247
- Hspa8 (heat shock protein family A (Hsp70) member 8): (TS20, immunohistochemistry) PMID:9122205
- Stat3 (signal transducer and activator of transcription 3): (TS17, immunohistochemistry) PMID:15366002
- Arhgef2 (Rho/Rac guanine nucleotide exchange factor 2): (TS18, RNA in situ) PMID:28453519
- Rgma (repulsive guidance molecule family member A): (TS22, RNA in situ) PMID:15053976
- Fscn1 (fascin actin-bundling protein 1): (TS17, RNA in situ) PMID:15465486
- Id2 (inhibitor of DNA binding 2): (TS20, RNA in situ) PMID:7637581
- Tmsb10 (thymosin beta 10): (TS17, RNA in situ) PMID:8925915
- Mtus2 (microtubule associated tumor suppressor candidate 2): (TS19, RNA in situ) PMID:19806667; (TS20, RNA in situ) PMID:19806667
- Npr2 (natriuretic peptide receptor 2): (TS17, RNA in situ) PMID:15196958
- Phox2b (paired-like homeobox 2b): (TS17, immunohistochemistry) PMID:16677628
- Bmp6 (bone morphogenetic protein 6): (TS19, immunohistochemistry) PMID:8287471
- Adcyap1r1 (adenylate cyclase activating polypeptide 1 receptor 1): (TS22, RNA in situ) PMID:9689127
- Dcc (DCC netrin 1 receptor): (TS23, RNA in situ) PMID:33195252
- Atoh1 (atonal bHLH transcription factor 1): (TS20, RNA in situ) PMID:16364898; (TS19, RNA in situ) PMID:16364898; 1 more
- Dixdc1 (DIX domain containing 1): (TS20, RNA in situ) PMID:16378754; (TS19, RNA in situ) PMID:16378754
- Neurog2 (neurogenin 2): (TS17, RNA in situ) PMID:16677628
- Pax7 (paired box 7): (TS23, RNA in situ) PMID:33195252
- Usp8 (ubiquitin specific peptidase 8): (TS24, immunohistochemistry) PMID:20633544; (TS22, immunohistochemistry) PMID:20633544; 2 more
- Ptprm (protein tyrosine phosphatase receptor type M): (TS20, knock-in reporter) PMID:12895029
- Six4 (sine oculis-related homeobox 4): (TS19, immunohistochemistry) PMID:9551859; (TS17, immunohistochemistry) PMID:9551859
- Rarg (retinoic acid receptor, gamma): (TS20, immunohistochemistry) PMID:8174226
- Ebf1 (early B cell factor 1): (TS17, RNA in situ) PMID:9389446; (TS19, RNA in situ) PMID:9389446
- Capn15 (calpain 15): (TS20, knock-in reporter) PMID:32885237
- Tub (TUB bipartite transcription factor): (TS18, RNA in situ) PMID:9700199
- Hoxb1 (homeobox B1): (TS20, knock-in reporter) PMID:11076756
- Adcyap1 (adenylate cyclase activating polypeptide 1): (TS19, RNA in situ) PMID:9729410
- Scrt2 (scratch family zinc finger 2): (TS17, RNA in situ) PMID:16773660

Further genes annotated to more specific terms (7):
Dbh, Foxd4, Kirrel2, Phox2a, Rnf220, Sox13, Zc4h2

Identifier: EMAPA:32917
Parent terms: part of hindbrain lateral wall
Child terms with annotated genes: metencephalon mantle layer (8)
